Organism: Escherichia coli K-12
Source: Gene Ontology annotations
Aspect: biological process
Evidence codes: IBA biological aspect of ancestor; IDA direct assay; IMP mutant phenotype; NAS non-traceable author statement

Genes annotated directly (9):
- bssR: acts upstream of or within, IMP PMID:16597943
- yiaN (2,3-diketo-L-gulonate:Na(+) symporter - membrane subunit): involved in, NAS PMID:15870475
- pdeF (cyclic di-GMP phosphodiesterase PdeF): acts upstream of or within, IMP PMID:20522491 | involved in, IBA
- yiaO (2,3-diketo-L-gulonate:Na(+) symporter - periplasmic binding protein): involved in, NAS PMID:15870475
- yfjR (putative DNA-binding transcriptional regulator YfjR): acts upstream of or within, IMP PMID:16385049
- ycfJ (PF05433 family protein YcfJ): acts upstream of or within, IMP PMID:14731270 | involved in, IBA
- bssS: acts upstream of or within, IMP PMID:14731270; IMP PMID:16597943
- yiaM (2,3-diketo-L-gulonate:Na(+) symporter - membrane subunit): involved in, NAS PMID:15870475
- csgD (DNA-binding transcriptional dual regulator CsgD): acts upstream of or within, IDA PMID:14523117

Genes annotated directly: involved in, IBA (13):
pdeK, pdeH, pdeN, pdeD, pdeG, dosP, pdeB, pdeL, pdeC, pdeA, pdeI, rflP, bluF

Complexes and other annotated entities (1):
- YiaMNO tripartite ATP-independent periplasmic transporter complex: involved in, NAS PMID:15870475

Further genes annotated to more specific terms (12):
- cnu (H-NS- and StpA-binding protein)
- dgcE (diguanylate cyclase DgcE)
- dgcM (diguanylate cyclase DgcM)
- dgcZ (diguanylate cyclase DgcZ)
- glgS (surface composition regulator)
- H-NS
- pyrR (DNA-binding transcriptional activator PyrR)
- rdcA (regulator of diguanylate cyclase RdcA)
- rdcB (regulator of diguanylate cyclase RdcB)
- ybjN (protein YbjN)
- ymdB (2'-O-acetyl-ADP-ribose deacetylase, regulator of RNase III activity)
- ymgA (putative two-component system connector protein YmgA)

GO term: regulation of single-species biofilm formation
Any process that modulates the frequency, rate or extent of single-species biofilm formation.
Identifier: GO:1900190
Parent terms: is a regulation of cellular process
Regulates: regulates single-species biofilm formation
Child terms with annotated genes: negative regulation of single-species biofilm formation (5); positive regulation of single-species biofilm formation (3); regulation of single-species biofilm formation on inanimate substrate (10)
